Organism: Xenopus tropicalis
Source: Gene Ontology annotations
Aspect: biological process
Evidence codes: IBA biological aspect of ancestor

Genes annotated directly (2):
- gak (cyclin G associated kinase): involved in, IBA
- hspa8 (heat shock protein family A (Hsp70) member 8): involved in, IBA

Further genes annotated to more specific terms (1):
- dnajc6 (DnaJ heat shock protein family (Hsp40) member C6)

GO term: clathrin coat disassembly
The disaggregation of a clathrin coat into its constituent components; results in stripping or removing the clathrin coat from clathrin-coated vesicles (CCV) before fusing with their targets. CVVs transport cargo from plasma membrane and trans-Golgi to the endosomal system.
Identifier: GO:0072318
Synonyms: clathrin-coat disassembly; clathrin-coat uncoating; clathrin-coated vesicle uncoating
Parent terms: is a vesicle uncoating; part of clathrin-dependent endocytosis
Child terms with annotated genes: synaptic vesicle uncoating (1)
